Organism: Homo sapiens
Source: DSigDB
Evidence: PubChem bioassay activity

Targets (14):
- AHR (aryl hydrocarbon receptor): AhR Potency (uM) 10.0676 uM
- CXCL8 (C-X-C motif chemokine ligand 8): Potency 66.8242 uM
- CYP19A1 (cytochrome P450 family 19 subfamily A member 1): Potency 60.7578 uM
- EHMT2 (euchromatic histone lysine methyltransferase 2): Potency 1.7783 uM; Potency 5.9728 uM
- GLS (glutaminase): Potency 2.5119 uM
- GSTO1 (glutathione S-transferase omega 1)
- HIF1A (hypoxia inducible factor 1 subunit alpha): Potency 1.9953 uM
- HPGD (15-hydroxyprostaglandin dehydrogenase): Potency 5.6234 uM; Potency 7.9433 uM; Potency 10.0 uM
- HTT (huntingtin)
- NFE2L2 (NFE2 like bZIP transcription factor 2): Ratio Potency (uM) 1.36854 uM; Ratio Potency (uM) 1.41341 uM; Potency 2.1132 uM; Ratio Potency (uM) 2.28157 uM
- NFKB1 (nuclear factor kappa B subunit 1): Potency 10.0 uM
- PTGER2 (prostaglandin E receptor 2)
- TDP1 (tyrosyl-DNA phosphodiesterase 1): Potency 20.5962 uM
- THPO (thrombopoietin): Potency 12.5893 uM

Compound: hydroquinone
